Organism: Homo sapiens
Source: Probes & Drugs

Targets (17):
- ADORA3 (adenosine A3 receptor): biochemical pActivity 4.96
- AGTR1 (angiotensin II receptor type 1): biochemical pActivity 4.66
- AR (androgen receptor): partial agonist; biochemical pActivity 5.44
- DRD3 (dopamine receptor D3): biochemical pActivity 4.54
- ESR1 (estrogen receptor 1): agonist
- FFP: biochemical pActivity 4.1
- NR1I2 (nuclear receptor subfamily 1 group I member 2): biochemical pActivity 5.4
- NR3C1 (nuclear receptor subfamily 3 group C member 1): biochemical pActivity 7.39
- PDE4D (phosphodiesterase 4D): biochemical pActivity 4.89
- PGR (progesterone receptor): agonist; biochemical pActivity 7.7; drug target
- PTGS1 (prostaglandin-endoperoxide synthase 1): biochemical pActivity 5.11
- RORC (RAR related orphan receptor C): biochemical pActivity 4.97
- SLC6A2 (solute carrier family 6 member 2): biochemical pActivity 4.55
- SLC6A3 (solute carrier family 6 member 3): biochemical pActivity 5.0
- SLC6A4 (solute carrier family 6 member 4): biochemical pActivity 4.62
- TRPC3 (transient receptor potential cation channel subfamily C member 3): blocker; biochemical pActivity 5.52
- TRPC6 (transient receptor potential cation channel subfamily C member 6): blocker; biochemical pActivity 5.28

Compound: NORGESTIMATE
